ABa
Caenorhabditis elegans, Alliance of Genome Resources curated wild-type expression

embryonic cell

Identifier: WBbt:0005906
Parent terms: is a embryonic cell

Genes expressed here (32):
- alh-9 (Putative aldehyde dehydrogenase family 7 member A1 homolog): (Nematoda Life Stage, in situ reporter) PMID:11997343
- apx-1 (Anterior pharynx in excess protein 1;Delta-like protein;EGF-like domain-containing protein): (Nematoda Life Stage, RNA in situ) PMID:8674418
- cdc-25.3 (M-phase inducer phosphatase cdc-25.3): (4-cell embryo Ce, expression assay) PMID:35713287
- era-1 (Embryonic mRna (mRNA) Anterior): (Nematoda Life Stage, RNA in situ) PMID:25821955
- ftt-2 (14-3-3 domain-containing protein;14-3-3-like protein 2): (Nematoda Life Stage, RNA in situ) PMID:9171285
- gld-1 (Female germline-specific tumor suppressor gld-1): (Nematoda Life Stage, RNA in situ) PMID:8948583
- glp-1 (glp-1/Notch intracellular domain): (Nematoda Life Stage, immunohistochemistry) PMID:8168128
- gpa-16 (Guanine nucleotide-binding protein alpha-16 subunit): (Nematoda Life Stage, RNA in situ) PMID:12702662; (4-cell embryo Ce, immunohistochemistry) PMID:16162648
- inx-3 (Innexin-3): (Nematoda Life Stage, immunohistochemistry) PMID:12679112
- klp-16 (Kinesin motor domain-containing protein): (Nematoda Life Stage, RNA in situ) PMID:10722848
- mes-3 (Polycomb protein mes-3): (Nematoda Life Stage, immunohistochemistry) PMID:11729149
- mex-3 (Growth-regulating factor;K Homology domain-containing protein): (Nematoda Life Stage, immunohistochemistry) PMID:9367437; (Nematoda Life Stage, immunohistochemistry) PMID:8861905
- mex-6 (Zinc finger protein mex-6): (Nematoda Life Stage, in situ reporter) PMID:17028349
- mrg-1 (Mortality factor related protein 1): (Nematoda Life Stage, immunohistochemistry) PMID:17215300
- neg-1 (Negative Effect on Gut development): (2-cell embryo Ce, in situ reporter) PMID:26096734; (4-cell embryo Ce, in situ reporter) PMID:26096734
- nhr-2 (Nuclear hormone receptor family member nhr-2): (Nematoda Life Stage, immunohistochemistry) PMID:9133437
- oma-1 (CCCH-type zinc finger protein oma-1): (Nematoda Life Stage, in situ reporter) PMID:12781695
- ooc-5 (Torsin-like protein): (Nematoda Life Stage, immunohistochemistry) PMID:11714689
- pal-1 (Homeobox protein pal-1): (Nematoda Life Stage, RNA in situ) PMID:8861906
- par-2 (RING-type domain-containing protein): (Nematoda Life Stage, immunohistochemistry) PMID:11807031
- par-3 (PDZ domain-containing protein;Partitioning defective protein 3): (Nematoda Life Stage, immunohistochemistry) PMID:11807031
- par-6 (Partitioning defective protein 6): (Nematoda Life Stage, immunohistochemistry) PMID:11807031; (Nematoda Life Stage, immunohistochemistry) PMID:9834192
- pes-10 (Patterned expression site protein 10): (Nematoda Life Stage, RNA in situ) PMID:8751441
- plp-1 (Transcriptional activator plp-1): (Nematoda Life Stage, immunohistochemistry) PMID:19084000
- scc-1 (Sister chromatid cohesion protein 1): (Nematoda Life Stage, immunohistochemistry) PMID:12808038
- skn-1 (BZIP domain-containing protein;Protein skinhead-1): (Nematoda Life Stage, immunohistochemistry) PMID:8348611
- sld-2 (Ribosome biogenesis protein NOP53): (Nematoda Life Stage, immunohistochemistry) PMID:33320862; (Nematoda Life Stage, in situ reporter) PMID:33320862
- spn-4 (RRM domain-containing protein): (Nematoda Life Stage, RNA in situ) PMID:12702662; (Nematoda Life Stage, immunohistochemistry) PMID:12702662
- sun-1 (Sun domain-containing protein 1): (Nematoda Life Stage, immunohistochemistry) PMID:15100407
- tres-1 (Treslin STD domain-containing protein): (Nematoda Life Stage, in situ reporter) PMID:33320862
- unc-59 (Septin): (Nematoda Life Stage, expression assay) PMID:32550451
- wrm-1 (Armadillo repeat-containing protein wrm-1): (Nematoda Life Stage, in situ reporter) PMID:16077004
